Organism: Mus musculus
Source: miEAA, GO Annotations indirect mature

microRNAs (19):
mmu-miR-124-3p, mmu-miR-143-3p, mmu-miR-188-3p, mmu-miR-1955-3p, mmu-miR-203-3p, mmu-miR-291b-3p, mmu-miR-297b-3p, mmu-miR-3057-3p, mmu-miR-324-3p, mmu-miR-3572-3p, mmu-miR-466a-3p, mmu-miR-466d-3p, mmu-miR-466e-3p, mmu-miR-466l-3p, mmu-miR-466n-3p, mmu-miR-467g, mmu-miR-669f-3p, mmu-miR-669m-3p, mmu-miR-9-5p

microRNA set: cellular response to biotic stimulus (GO:0071216)
